Organism: Homo sapiens
Source: MSigDB 2026.2.Hs, GO biological process

Members (97):
ARMC2, BBOF1, BBS2, CCDC13, CCDC146, CCDC39, CCDC40, CCDC63, CEP131, CFAP100, CFAP157, CFAP20, CFAP206, CFAP43, CFAP44, CFAP46, CFAP47, CFAP58, CFAP65, CFAP69, CFAP73, CFAP74, CFAP91, CFAP97D1, CLXN,
CPLANE2, DAW1, DCX, DNAAF1, DNAAF10, DNAAF11, DNAAF19, DNAAF2, DNAAF3, DNAAF4, DNAAF5, DNAAF6, DNAAF8, DNAH1, DNAH12, DNAH17, DNAH2, DNAH3, DNAH5, DNAH7, DNAH8, DNAI1, DNAI2, DNAI3, DNAI4,
DNAJB13, DNAL1, DNHD1, DRC1, DRC2, DRC4, DRC7, DRC9, FOXJ1, FSIP2, HOATZ, HYDIN, IFT56, JHY, LRGUK, LRRC23, MEIG1, MNS1, ODAD1, ODAD2, ODAD3, ODAD4, PIERCE1, PIERCE2, RP1,
RP1L1, RSPH1, RSPH4A, RSPH6A, RSPH9, SPACA9, SPAG1, SPAG16, SPAG17, SPEF1, SPEF2, STK36, TBC1D21, TOGARAM1, TPGS1, TTC12, TTLL1, TTLL3, TTLL5, TTLL8, ZMYND10, ZMYND12

Gene set: GOBP_AXONEME_ASSEMBLY
axoneme assembly
Exact source: GO:0035082
